Organism: Homo sapiens
Source: Alliance of Genome Resources disease annotations
Evidence codes: IAGP association of genotype and phenotype

Associated genes (1):
- B4GALT1 (beta-1,4-galactosyltransferase 1): implicated, IAGP

Disease: congenital disorder of glycosylation type IId
A congenital disorder of glycosylation type II that has material basis in an autosomal recessive mutation of the B4GALT1 gene on chromosome 9p21.1.
Identifier: DOID:0070256
Synonyms: B4GALT1-CONGENITAL DISORDER OF GLYCOSYLATION; B4GALT1-RELATED CONDITION; CDG2D; CDG IID; CDGIID; congenital disorder of glycosylation type 2D
Parent terms: is a congenital disorder of glycosylation type II; is a autosomal recessive disease
